Organism: Homo sapiens
Source: miEAA, miRWalk GO mature

microRNAs (103):
- hsa-let-7a-5p
- hsa-let-7b-5p
- hsa-let-7c-5p
- hsa-let-7e-5p
- hsa-miR-1-3p
- hsa-miR-101-3p
- hsa-miR-103a-3p
- hsa-miR-106b-3p
- hsa-miR-106b-5p
- hsa-miR-107
- hsa-miR-10a-5p
- hsa-miR-1180-3p
- hsa-miR-122-5p
- hsa-miR-1229-3p
- hsa-miR-124-3p
- hsa-miR-125a-5p
- hsa-miR-125b-5p
- hsa-miR-128-3p
- hsa-miR-1296-5p
- hsa-miR-1301-3p
- hsa-miR-130b-3p
- hsa-miR-133a-3p
- hsa-miR-133b
- hsa-miR-140-3p
- hsa-miR-143-3p
- hsa-miR-145-5p
- hsa-miR-146a-5p
- hsa-miR-149-5p
- hsa-miR-155-5p
- hsa-miR-15b-5p
- hsa-miR-16-5p
- hsa-miR-17-3p
- hsa-miR-17-5p
- hsa-miR-182-5p
- hsa-miR-183-5p
- hsa-miR-185-5p
- hsa-miR-186-5p
- hsa-miR-18a-3p
- hsa-miR-18a-5p
- hsa-miR-192-5p
- hsa-miR-193b-3p
- hsa-miR-196a-5p
- hsa-miR-196b-5p
- hsa-miR-197-3p
- hsa-miR-200c-3p
- hsa-miR-204-5p
- hsa-miR-20a-5p
- hsa-miR-21-5p
- hsa-miR-215-5p
- hsa-miR-218-5p
- hsa-miR-22-3p
- hsa-miR-221-3p
- hsa-miR-222-3p
- hsa-miR-23a-3p
- hsa-miR-23b-3p
- hsa-miR-24-3p
- hsa-miR-25-3p
- hsa-miR-26a-5p
- hsa-miR-26b-5p
- hsa-miR-27a-3p
- hsa-miR-296-3p
- hsa-miR-301b-3p
- hsa-miR-30a-5p
- hsa-miR-30b-5p
- hsa-miR-30c-5p
- hsa-miR-30d-5p
- hsa-miR-31-5p
- hsa-miR-3176
- hsa-miR-3187-3p
- hsa-miR-320a-3p
- hsa-miR-324-3p
- hsa-miR-324-5p
- hsa-miR-328-3p
- hsa-miR-331-3p
- hsa-miR-335-5p
- hsa-miR-339-5p
- hsa-miR-33a-5p
- hsa-miR-340-5p
- hsa-miR-34a-5p
- hsa-miR-365a-3p
- hsa-miR-375-3p
- hsa-miR-378a-3p
- hsa-miR-378a-5p
- hsa-miR-484
- hsa-miR-505-3p
- hsa-miR-505-5p
- hsa-miR-520a-3p
- hsa-miR-542-5p
- hsa-miR-615-3p
- hsa-miR-652-3p
- hsa-miR-7-5p
- hsa-miR-744-5p
- hsa-miR-760
- hsa-miR-769-3p
- hsa-miR-769-5p
- hsa-miR-877-3p
- hsa-miR-877-5p
- hsa-miR-9-5p
- hsa-miR-92a-3p
- hsa-miR-92b-3p
- hsa-miR-93-5p
- hsa-miR-935
- hsa-miR-96-5p

microRNA set: GO0051015 actin filament binding
